# GOBP_POSITIVE_REGULATION_OF_LEUKOCYTE_CELL_CELL_ADHESION

Organism: Homo sapiens
Source: MSigDB 2026.2.Hs, GO biological process

positive regulation of leukocyte cell-cell adhesion

Members (249):
ABL1, ABL2, ACTB, ACTL6A, ACTL6B, ADAM8, AGER, AIF1, AKT1, ALOX5, AMBRA1, ANXA1, AP3B1, ARID1A, ARID1B, ARID2, B2M, BCL6, BMI1, BRD2, BRD4, BRD7, CARD11, CAV1, CBFB,
CCDC88B, CCL19, CCL2, CCL21, CCL5, CCR2, CCR7, CD160, CD1D, CD209, CD24, CD27, CD274, CD276, CD28, CD3E, CD4, CD40LG, CD44, CD46, CD47, CD5, CD55, CD6, CD70,
CD80, CD81, CD86, CHST2, CHST4, CLECL1, CR1, CSK, CYRIB, DOCK8, DPP4, DUSP10, EBI3, EFNB2, ELANE, EP300, EPHA4, EPO, ETS1, FADD, FBXO38, FCHO1, FLOT2, FOXO3, FOXP3,
FUT4, FUT7, FYN, GATA3, GCNT1, GLI2, GLI3, GPR65, HAS2, HAVCR2, HHLA2, HLA-A, HLA-DMA, HLA-DMB, HLA-DOA, HLA-DOB, HLA-DPA1, HLA-DPB1, HLA-DQA1, HLA-DQA2, HLA-DQB1, HLA-DQB2, HLA-DRA, HLA-DRB1, HLA-DRB3,
HLA-DRB4, HLA-DRB5, HLA-E, HLA-G, HMGB1, HSPD1, HSPH1, ICOS, ICOSLG, IGF1, IGF2, IGFBP2, IHH, IL12A, IL12B, IL12RB1, IL12RB2, IL15, IL18, IL1A, IL1B, IL2, IL21, IL23A, IL23R,
IL2RA, IL2RG, IL36B, IL4, IL4I1, IL6, IL6ST, IL7, IL7R, IRAK1, ITGA4, ITGB2, JAK2, KAT5, KLHL22, KLHL25, KLRC4-KLRK1, KLRK1, LCK, LEF1, LEP, LGALS9, LILRB2, LILRB4, LYN,
MALT1, MAP3K8, MDK, MIR21, MIR30B, MIR92A1, MTOR, NCK1, NCK2, NCKAP1L, NFAT5, NFKBID, NFKBIZ, NKAP, NLRP3, NOD2, NR4A3, NR5A2, OPA1, PBRM1, PCK1, PDPK1, PHF10, PIK3CD, PIK3R6,
PNP, PPP3CA, PRKAA1, PRKCQ, PRKCZ, PTPN11, PTPN6, PTPRC, PYCARD, RAG1, RARA, RASAL3, RASGRP1, RELA, RHOA, RHOH, RUNX1, RUNX3, SART1, SELE, SELP, SHH, SIRPA, SIRPB1, SIRPG,
SKAP1, SLAMF1, SLC7A1, SMARCA2, SMARCA4, SMARCB1, SMARCC1, SMARCC2, SMARCD1, SMARCD2, SMARCD3, SMARCE1, SOCS1, SOCS5, SOX12, SOX13, SOX4, SRC, ST3GAL4, TESPA1, TFRC, TGFB1, TGFBR2, THY1, TMIGD2,
TNF, TNFRSF13C, TNFRSF14, TNFSF11, TNFSF14, TNFSF4, TNFSF9, TRAF6, TYK2, VAV1, VCAM1, VNN1, VSIR, XBP1, XCL1, YES1, YWHAG, ZAP70, ZBTB1, ZBTB16, ZBTB7B, ZMIZ1, ZP3, ZP4

Exact source: GO:1903039
